Organism: Candida tropicalis MYA-3404
Source: Gene Ontology annotations
Aspect: biological process
Evidence codes: IEA electronic annotation

Genes annotated directly (1):
- OLE2 (Ole2p): acts upstream of or within, IEA

GO term: prostaglandin biosynthetic process
The chemical reactions and pathways resulting in the formation of prostaglandins, any of a group of biologically active metabolites which contain a cyclopentane ring.
Identifier: GO:0001516
Synonyms: prostaglandin anabolism; prostaglandin biosynthesis; prostaglandin formation; prostaglandin synthesis
Parent terms: is a prostaglandin metabolic process; is a prostanoid biosynthetic process
